Organism: Sus scrofa
Source: Gene Ontology annotations
Aspect: biological process
Evidence codes: IBA biological aspect of ancestor; IEA electronic annotation; ISS sequence or structural similarity

Genes annotated directly (5):
- EIF4A3 (eukaryotic translation initiation factor 4A3): involved in, ISS; IEA
- FGFR2 (fibroblast growth factor receptor 2): involved in, IEA
- IRX5 (iroquois homeobox 5): involved in, IEA
- PDGFRA (platelet derived growth factor receptor alpha): involved in, IBA; IEA
- TWIST1 (twist family bHLH transcription factor 1): involved in, IEA

Further genes annotated to more specific terms (4):
- MTHFD1L (methylenetetrahydrofolate dehydrogenase (NADP+ dependent) 1 like)
- LHX1 (LIM homeobox 1)
- HOXA1 (homeobox A1)
- NIPBL (NIPBL cohesin loading factor)

GO term: embryonic cranial skeleton morphogenesis
The process in which the anatomical structures of the cranial skeleton are generated and organized during the embryonic phase.
Identifier: GO:0048701
Synonyms: embryonic cranium morphogenesis
Parent terms: is a embryonic skeletal system morphogenesis; part of cranial skeletal system development
Child terms with annotated genes: embryonic neurocranium morphogenesis (2); embryonic viscerocranium morphogenesis (3)
